Organism: Homo sapiens
Source: Enrichr library Rummagene kinases
Set type: gene sets mined from supplementary tables of open-access papers
Resource: https://rummagene.com/

Genes (20):
- KMT2A (lysine methyltransferase 2A)
- MAP2K2 (mitogen-activated protein kinase kinase 2)
- MAP2K4 (mitogen-activated protein kinase kinase 4)
- MCL1 (MCL1 apoptosis regulator, BCL2 family member)
- MDM2 (MDM2 proto-oncogene)
- MDM4 (MDM4 regulator of p53)
- MEN1 (menin 1)
- MET (MET proto-oncogene, receptor tyrosine kinase)
- MITF (melanocyte inducing transcription factor)
- MLH1 (mutL homolog 1)
- MPL (MPL proto-oncogene, thrombopoietin receptor)
- MRE11 (MRE11 double strand break repair nuclease)
- MSH2 (mutS homolog 2)
- MSH6 (mutS homolog 6)
- MTOR (mechanistic target of rapamycin kinase)
- MUTYH (mutY DNA glycosylase)
- MYCL (MYCL proto-oncogene, bHLH transcription factor)
- MYCLP1 (MYCL pseudogene 1)
- MYCN (MYCN proto-oncogene, bHLH transcription factor)
- NF1 (neurofibromin 1)

Gene list: PMC6343723-kcbt-20-02-1523849-s001.docx-0-MAP2K1 MAP2K1
Study: PMC6343723
